Gene list: TG(24:1(15Z)/22:5(7Z,10Z,13Z,16Z,19Z)/18:3(6Z,9Z,12Z))
Species: Homo sapiens
Database: Harmonizome dataset HMDB Metabolites of Enzymes
Link: http://www.hmdb.ca/metabolites/HMDB52351
Set type: metabolite
Association: protein-metabolite associations by manual literature curation
Measurement: association by literature curation

Genes (34):
- CES1 (carboxylesterase 1)
- MTTP (microsomal triglyceride transfer protein)
- PNPLA3 (patatin like domain 3, 1-acylglycerol-3-phosphate O-acyltransferase)
- MOGAT3 (monoacylglycerol O-acyltransferase 3)
- APOB (apolipoprotein B)
- DGAT1 (diacylglycerol O-acyltransferase 1)
- CD36 (CD36 molecule (CD36 blood group))
- CETP (cholesteryl ester transfer protein)
- CEL (carboxyl ester lipase)
- APOA5 (apolipoprotein A5)
- APOE (apolipoprotein E)
- MOGAT2 (monoacylglycerol O-acyltransferase 2)
- LIPG (lipase G, endothelial type)
- LPL (lipoprotein lipase)
- DGAT2 (diacylglycerol O-acyltransferase 2)
- LIPC (lipase C, hepatic type)
- MOGAT1 (monoacylglycerol O-acyltransferase 1)
- MGLL (monoglyceride lipase)
- SLC27A1 (solute carrier family 27 member 1)
- P4HB (prolyl 4-hydroxylase subunit beta)
- APOC3 (apolipoprotein C3)
- PLB1 (phospholipase B1)
- PNLIPRP1 (pancreatic lipase related protein 1)
- PNLIPRP2 (pancreatic lipase related protein 2 (gene/pseudogene))
- APOA4 (apolipoprotein A4)
- CPT2 (carnitine palmitoyltransferase 2)
- LIPE (lipase E, hormone sensitive type)
- LIPA (lipase A, lysosomal acid type)
- CPT1B (carnitine palmitoyltransferase 1B)
- APOA1 (apolipoprotein A1)
- PNLIP (pancreatic lipase)
- PNPLA4 (patatin like domain 4, phospholipase and triacylglycerol lipase)
- CPT1A (carnitine palmitoyltransferase 1A)
- LIPF (lipase F, gastric type)
